EPG5
Homo sapiens, miEAA, NPInter mature

microRNAs (7):
hsa-miR-30e-3p, hsa-miR-30a-3p, hsa-miR-30c-1-3p, hsa-miR-30d-3p, hsa-miR-19b-1-5p, hsa-miR-19a-3p, hsa-miR-30b-3p
